Organism: Mus musculus
Source: Gene Ontology annotations
Aspect: biological process
Evidence codes: IBA biological aspect of ancestor; IDA direct assay; IEA electronic annotation

Genes annotated directly (3):
- Rrm1 (ribonucleotide reductase M1): involved in, IDA PMID:19176520; IEA; IBA
- Rrm2 (ribonucleotide reductase M2): involved in, IDA PMID:19176520; IEA; IBA
- Rrm2b (ribonucleotide reductase M2 B (TP53 inducible)): acts upstream of or within, IDA PMID:11517226 | involved in, IEA; IBA

GO term: deoxyribonucleotide biosynthetic process
The chemical reactions and pathways resulting in the formation of a deoxyribonucleotide, a compound consisting of deoxyribonucleoside (a base linked to a deoxyribose sugar) esterified with a phosphate group at either the 3' or 5'-hydroxyl group of the sugar.
Identifier: GO:0009263
Synonyms: deoxyribonucleotide anabolism; deoxyribonucleotide biosynthesis; deoxyribonucleotide formation; deoxyribonucleotide synthesis
Parent terms: is a biosynthetic process; is a deoxyribonucleotide metabolic process
